PAPA syndrome
Homo sapiens, Orphanet rare diseases and associated genes

Pyogenic arthritis-pyoderma gangrenosum-acne syndrome is a rare pleiotropic autoinflammatory disorder of childhood, primarily affecting the joints and skin.

Identifier: ORPHA:69126
Parent terms: is a Genetic autoinflammatory syndrome with acne and/or hidradenitis suppurativa; is a Autoinflammatory syndrome with acne and/or hidradenitis suppurativa; is a Pyogenic autoinflammatory syndrome of childhood

Associated genes (1):
- PSTPIP1 (proline-serine-threonine phosphatase interacting protein 1): disease-causing germline mutation(s)
